Organism: Homo sapiens
Source: Orphanet rare diseases and associated genes

Associated genes (1):
- WDR45B (WD repeat domain 45B): disease-causing germline mutation(s), PMID:28503735

Disease: Global developmental delay-early-onset refractory epilepsy-spastic quadriplegia-microcephaly-cerebral atrophy syndrome
Identifier: ORPHA:724148
Parent terms: is a Syndrome with microcephaly as a major feature; is a Multiple congenital anomalies/dysmorphic syndrome-intellectual disability; is a Monogenic disease with epilepsy; is a Genetic multiple congenital anomalies/dysmorphic syndrome-intellectual disability
